Transcription factor: Stat6 (signal transducer and activator of transcription 6)
Organism: Mus musculus
Source: TFLink, small- and large-scale evidence (part 4 of 4)

Targets, continued:
Serf2 Sergef Serhl Serinc1 Serinc2 Serinc3 Serinc4 Serinc5 Serp1 Serp2 Serpina16 Serpina1f Serpina3f Serpina3g Serpina3i Serpina3k Serpina3m Serpinb10 Serpinb12 Serpinb1a Serpinb1b Serpinb2 Serpinb3a Serpinb3d Serpinb6a
Serpinb6b Serpinb7 Serpinb8 Serpinb9 Serpinb9c Serpinb9e Serpinc1 Serpine1 Serpine2 Serpine3 Serpinf1 Serpinf2 Serpini1 Serpini2 Sertad1 Sertad2 Sertad3 Sertad4 Sesn1 Sesn2 Sesn3 Sestd1 Set Setbp1 Setd1a
Setd1b Setd2 Setd3 Setd5 Setd6 Setd7 Setdb2 Setmar Setx Sf1 Sf3a1 Sf3a2 Sf3a3 Sf3b1 Sf3b2 Sf3b3 Sf3b4 Sf3b6 Sfi1 Sfmbt1 Sfn Sfpq Sfr1 Sfrp2 Sfrp4
Sfrp5 Sfswap Sft2d1 Sft2d2 Sftpc Sfxn1 Sfxn2 Sfxn3 Sfxn4 Sfxn5 Sgcb Sgce Sgf29 Sgip1 Sgk1 Sgk3 Sgms1 Sgms2 Sgo1 Sgo2 Sgo2b Sgpl1 Sgpp1 Sgsh Sgsm1
Sgsm2 Sgsm3 Sgta Sgtb Sh2b1 Sh2b2 Sh2b3 Sh2d1b1 Sh2d2a Sh2d3c Sh2d4b Sh2d5 Sh2d6 Sh3bgr Sh3bgrl Sh3bgrl2 Sh3bgrl3 Sh3bp1 Sh3bp2 Sh3bp4 Sh3bp5 Sh3bp5l Sh3d19 Sh3gl1 Sh3gl2
Sh3glb1 Sh3glb2 Sh3kbp1 Sh3pxd2a Sh3rf1 Sh3rf3 Sh3tc1 Sh3yl1 Shank1 Shank2 Shank3 Sharpin Shb Shbg Shc1 Shc3 Shc4 Shcbp1 Shcbp1l Shd Shf Shfl Shisa2 Shisa4 Shisa5
Shisa7 Shisal2a Shkbp1 Shld1 Shld2 Shmt1 Shmt2 Shoc1 Shoc2 Shox2 Shpk Shprh Shq1 Shroom1 Siae Siah1a Siah1b Sidt1 Sidt2 Siglec1 Siglec15 Siglec5 Siglece Siglecg Siglech
Sigmar1 Sik2 Sik3 Sike1 Sil1 Sin3a Sin3b Sinhcaf Sipa1 Sipa1l1 Sipa1l2 Sipa1l3 Sir2l1 Siral2 Sirpa Sirpb1a Sirpb1b Sirpb1c Sirpd Sirt1 Sirt2 Sirt3 Sirt4 Sirt6 Sirt7
Sis Sit1 Siva1 Six1 Six4 Six5 Ska1 Ska2 Ska3 Skap1 Skap2 Ski Skic3 Skic8 Skida1 Skil Skint1 Skint3 Skint6 Skint7 Skint8 Skp1 Skp2 Sla Sla2
Slain1 Slain2 Slamf1 Slamf6 Slamf7 Slamf8 Slamf9 Slbp Slc10a1 Slc10a2 Slc10a3 Slc10a4 Slc10a6 Slc10a7 Slc11a1 Slc11a2 Slc12a1 Slc12a2 Slc12a5 Slc12a6 Slc12a7 Slc12a8 Slc12a9 Slc13a1 Slc13a3
Slc13a5 Slc14a1 Slc15a2 Slc15a3 Slc15a4 Slc16a1 Slc16a10 Slc16a13 Slc16a14 Slc16a3 Slc16a4 Slc16a6 Slc17a2 Slc17a5 Slc17a6 Slc17a8 Slc17a9 Slc18a1 Slc19a1 Slc19a2 Slc1a1 Slc1a2 Slc1a3 Slc1a4 Slc1a5
Slc20a1 Slc22a12 Slc22a14 Slc22a15 Slc22a21 Slc22a22 Slc22a23 Slc22a28 Slc22a3 Slc22a4 Slc22a5 Slc23a1 Slc23a2 Slc23a4 Slc24a2 Slc24a3 Slc24a4 Slc25a1 Slc25a10 Slc25a11 Slc25a12 Slc25a13 Slc25a14 Slc25a15 Slc25a16
Slc25a17 Slc25a19 Slc25a2 Slc25a20 Slc25a21 Slc25a22 Slc25a23 Slc25a25 Slc25a26 Slc25a27 Slc25a28 Slc25a29 Slc25a3 Slc25a30 Slc25a32 Slc25a35 Slc25a36 Slc25a38 Slc25a39 Slc25a4 Slc25a40 Slc25a42 Slc25a44 Slc25a45 Slc25a46
Slc25a47 Slc25a5 Slc25a51 Slc25a53 Slc26a11 Slc26a2 Slc26a4 Slc26a5 Slc26a6 Slc26a7 Slc26a9 Slc27a1 Slc27a2 Slc27a3 Slc27a4 Slc28a2 Slc29a1 Slc29a2 Slc29a3 Slc29a4 Slc2a1 Slc2a3 Slc2a5 Slc2a6 Slc2a8
Slc2a9 Slc30a3 Slc30a5 Slc30a6 Slc30a7 Slc30a9 Slc31a1 Slc31a2 Slc33a1 Slc33a2 Slc35a1 Slc35a2 Slc35a3 Slc35a4 Slc35a5 Slc35b1 Slc35b2 Slc35b3 Slc35b4 Slc35d1 Slc35d3 Slc35e1 Slc35e2 Slc35e3 Slc35f2
Slc35f4 Slc35f5 Slc35f6 Slc35g1 Slc35h1 Slc36a1 Slc36a2 Slc36a3 Slc36a4 Slc37a1 Slc37a2 Slc37a3 Slc37a4 Slc38a1 Slc38a10 Slc38a11 Slc38a12 Slc38a2 Slc38a3 Slc38a4 Slc38a6 Slc38a7 Slc38a8 Slc38a9 Slc39a1
Slc39a10 Slc39a11 Slc39a13 Slc39a14 Slc39a3 Slc39a4 Slc39a6 Slc39a8 Slc39a9 Slc3a2 Slc40a1 Slc41a1 Slc41a2 Slc43a1 Slc43a2 Slc43a3 Slc44a1 Slc44a3 Slc44a5 Slc45a3 Slc45a4 Slc46a3 Slc48a1 Slc49a3 Slc49a4
Slc4a10 Slc4a11 Slc4a1ap Slc4a2 Slc4a4 Slc4a7 Slc4a8 Slc50a1 Slc51a Slc52a2 Slc52a3 Slc5a11 Slc5a3 Slc5a6 Slc5a9 Slc60a1 Slc60a2b Slc60a2c Slc61a1 Slc66a1 Slc66a2 Slc66a3 Slc67a1 Slc67a2 Slc68a1
Slc68a2 Slc6a12 Slc6a17 Slc6a19 Slc6a21 Slc6a4 Slc6a6 Slc6a8 Slc6a9 Slc71a2 Slc72a1 Slc75a1 Slc7a1 Slc7a11 Slc7a2 Slc7a3 Slc7a5 Slc7a6 Slc7a6os Slc7a7 Slc7a8 Slc7a9 Slc8b1 Slc9a1 Slc9a4
Slc9a5 Slc9a6 Slc9a7 Slc9a8 Slc9a9 Slc9b1 Slc9b2 Slc9c1 Slc9d1 Slco1b2 Slco2a1 Slco2b1 Slco3a1 Slco4a1 Slco5a1 Slco6d1 Slf1 Slf2 Slfn1 Slfn14 Slfn2 Slfn3 Slfn4 Slfn5 Slfn8
Slfn9 Slirp Slit2 Slitrk6 Slk Slmap Sln Slpi Sltm Slu7 Slx1b Slx4 Slx4ip Slx9 Smad1 Smad2 Smad3 Smad4 Smad5 Smad6 Smad7 Smagp Smap1 Smap2 Smarca4
Smarca5 Smarcad1 Smarcal1 Smarcb1 Smarcc1 Smarcc2 Smarcd1 Smarcd2 Smarcd3 Smarce1 Smbd1 Smc1a Smc1b Smc2 Smc3 Smc4 Smc5 Smc6 Smchd1 Smco3 Smco4 Smcr8 Smdt1 Smg1 Smg5
Smg6 Smg7 Smg8 Smg9 Smim10l1 Smim10l2a Smim11 Smim12 Smim13 Smim14 Smim15 Smim17 Smim18 Smim19 Smim20 Smim26 Smim3 Smim30 Smim33 Smim35 Smim40 Smim45 Smim7 Smim8 Smn1
Smndc1 Smoc1 Smok2a Smok2b Smox Smpd1 Smpd2 Smpd3 Smpd4 Smpd5 Smpdl3a Smpdl3b Smpx Smr2l Sms Smtn Smtnl2 Smu1 Smurf1 Smurf2 Smyd1 Smyd2 Smyd3 Smyd4 Smyd5
Snai1 Snai2 Snai3 Snap23 Snap29 Snap47 Snap91 Snapc1 Snapc2 Snapc3 Snapc4 Snapc5 Snapin Sncb Snd1 Sned1 Snf8 Snhg16 Snip1 Snn Snrk Snrnp200 Snrnp25 Snrnp27 Snrnp35
Snrnp40 Snrnp48 Snrnp70 Snrpa Snrpa1 Snrpb Snrpb2 Snrpc Snrpd1 Snrpd2 Snrpd3 Snrpe Snrpf Snrpg Snrpn Sntb1 Sntb2 Sntg1 Sntg2 Snu13 Snupn Snurf Snw1 Snx1 Snx10
Snx11 Snx12 Snx13 Snx14 Snx15 Snx16 Snx17 Snx18 Snx19 Snx2 Snx20 Snx21 Snx24 Snx25 Snx27 Snx29 Snx3 Snx30 Snx32 Snx33 Snx4 Snx5 Snx6 Snx7 Snx8
Snx9 Soat1 Soat2 Socs1 Socs2 Socs3 Socs4 Socs5 Socs6 Socs7 Sod1 Sod2 Son Sorbs1 Sorbs2 Sorbs3 Sord Sorl1 Sos1 Sos2 Sowahc Sox12 Sox13 Sox15 Sox21
Sox30 Sox4 Sp1 Sp100 Sp110 Sp140l2 Sp2 Sp3 Sp4 Sp5 Sp6 Sp9 Spa17 Spaca6 Spaca7b Spag1 Spag11 Spag17 Spag5 Spag6 Spag7 Spag9 Spam1 Sparcl1 Spart
Spast Spata1 Spata13 Spata17 Spata2 Spata20 Spata24 Spata25 Spata2l Spata3 Spata31d1a Spata31d1e Spata31e2 Spata32 Spata33 Spata6 Spata6l Spata7 Spata9 Spats1 Spats2l Spc24 Spc25 Spcs1 Spcs2
Spcs3 Spdl1 Spdye4a Spdye4b Spdye4c Specc1 Specc1l Speer2 Speer4e1 Speer4f1 Spef1 Spef1l Spef2 Speg Spem1 Spem2 Spg11 Spg21 Spg7 Sphk1 Sphk2 Spi1 Spic Spice1 Spidr
Spin1 Spin2c Spin4 Spindoc Spink10 Spink11 Spink6 Spink8 Spint1 Spint3 Spmap2l Spmip2 Spmip7 Spmip8 Spmip9 Spns1 Spns2 Spns3 Spo11 Spop Spopl Spout1 Spp1 Sppl2a Sppl2b
Sppl3 Spr Spred1 Spred2 Spred3 Spring1 Sprr2d Sprr2g Sprtn Spry1 Spry2 Spry4 Spryd3 Spryd4 Spryd7 Spsb1 Spsb2 Spsb3 Spta1 Sptan1 Sptb Sptbn1 Sptbn4 Sptlc1 Sptlc2
Sptssa Spty2d1 Spx Sqle Sqor Sqstm1 Sra1 Srbd1 Src Srcap Srd5a1 Srd5a3 Srebf1 Srebf2 Srek1 Srek1ip1 Srf Srfbp1 Srgap2 Srgap3 Srgn Sri Srl Srm Srp14
Srp19 Srp54a Srp68 Srp72 Srp9 Srpk1 Srpk2 Srpk3 Srpra Srprb Srpx Srpx2 Srr Srrd Srrm1 Srrm2 Srrm3 Srrt Srsf1 Srsf10 Srsf11 Srsf12 Srsf2 Srsf3 Srsf4
Srsf5 Srsf6 Srsf7 Srsf9 Srxn1 Ss18 Ss18l1 Ss18l2 Ssb Ssbp1 Ssbp2 Ssbp3 Ssc4d Ssc5d Ssh1 Ssh2 Ssh3 Ssmem1 Ssna1 Sspo Ssr1 Ssr2 Ssr3 Ssr4 Ssrp1
Sst Ssu2 Ssu72 Ssx2ip Ssxa1 St13 St18 St3gal2 St3gal3 St3gal4 St3gal5 St3gal6 St6gal1 St6galnac2 St6galnac3 St6galnac4 St6galnac6 St7 St7l St8sia1 St8sia3 St8sia4 St8sia6 Stab2 Stac2
Stag1 Stag2 Stag3 Stam Stam2 Stambp Stambpl1 Stap1 Stap2 Stard10 Stard3 Stard3nl Stard4 Stard5 Stard6 Stard7 Stard8 Stard9 Stat3 Stat5a Stat5b Stat6 Stau1 Stau2 Stc1
Stc2 Steap1 Steap3 Stfa3 Stil Stim1 Stim2 Stimate Sting1 Stip1 Stk10 Stk11 Stk11ip Stk16 Stk17b Stk24 Stk25 Stk26 Stk31 Stk32c Stk35 Stk36 Stk38 Stk38l Stk39
Stk4 Stk40 Stkld1 Stmn1 Stn1 Stom Stoml1 Stoml2 Ston1 Ston2 Stox2 Stpg1 Stpg2 Stpg3 Stra6 Stra6l Stra8 Strada Stradb Strap Strbp Strc Strip1 Strip2 Strit1
Strn Strn3 Strn4 Stt3a Stt3b Stub1 Stum Stx11 Stx12 Stx16 Stx17 Stx18 Stx19 Stx2 Stx3 Stx4a Stx5a Stx6 Stx7 Stx8 Stxbp1 Stxbp2 Stxbp3 Stxbp4 Stxbp5
Stxbp5l Stxbp6 Styk1 Styx Styxl1 Sub1 Sucla2 Suclg1 Sucnr1 Suco Suds3 Sufu Sugct Sugp1 Sugp2 Sugt1 Sulf1 Sulf2 Sult1a1 Sult1b1 Sult1c2 Sult1e1 Sult2a3 Sult2a5 Sult2b1
Sult3a1 Sult6b1 Sult6b2 Sumf1 Sumf2 Sumo1 Sumo2 Sumo3 Sun1 Sun2 Sun5 Suox Supt16 Supt20 Supt3 Supt4a Supt5 Supt6 Supt7l Supv3l1 Surf1 Surf2 Surf4 Surf6 Susd1
Susd3 Susd4 Susd6 Suv39h1 Suv39h2 Suz12 Sv2a Sval1 Sval2 Svil Svop Svopl Svs4 Swap70 Swi5 Swsap1 Swt1 Syap1 Syce1 Syce2 Sycp2 Syde2 Syf2 Syk Sympk
Syn3 Syncrip Syne1 Syne2 Syne3 Syne4 Syngap1 Syngr1 Syngr3 Syngr4 Synj1 Synj2 Synj2bp Synm Synpo Synpo2 Synpo2l Synpr Synrg Sypl1 Sypl2 Sys1 Syt11 Syt12 Syt13
Syt17 Syt2 Syt3 Syt8 Sytl1 Sytl2 Sytl4 Syvn1 Szrd1 Szt2 Taar1 Taar2 Taar7d Taar8a Taar8b Taar8c Taar9 Tab1 Tab2 Tab3 Tac1 Tacc1 Tacc2 Tacc3 Taco1
Tacr3 Tacstd2 Tada1 Tada2a Tada2b Tada3 Taf1 Taf10 Taf11 Taf12 Taf13 Taf15 Taf1a Taf1b Taf1c Taf1d Taf3 Taf4 Taf4b Taf5 Taf5l Taf6 Taf6l Taf7 Taf7l2
Taf8 Taf9 Taf9b Tafa2 Tafa3 Tafa4 Tagap Tagln2 Tal1 Taldo1 Tamalin Tamm41 Tanc1 Tanc2 Tango6 Tank Taok1 Taok2 Taok3 Tap1 Tap2 Tapbp Tapbpl Tapt1 Tarbp1
Tarbp2 Tardbp Tarm1 Tars1 Tars2 Tas1r1 Tas2r107 Tas2r109 Tas2r110 Tas2r114 Tas2r115 Tas2r116 Tas2r122 Tas2r123 Tas2r13 Tas2r134 Tas2r137 Tas2r139 Tasl2 Tasor Tasor2 Tasp1 Tatdn1 Tatdn2 Tatdn3
Tax1bp1 Tax1bp3 Taz Tbata Tbc1d1 Tbc1d10a Tbc1d10b Tbc1d10c Tbc1d12 Tbc1d13 Tbc1d14 Tbc1d15 Tbc1d16 Tbc1d17 Tbc1d19 Tbc1d2 Tbc1d20 Tbc1d22a Tbc1d22b Tbc1d23 Tbc1d24 Tbc1d25 Tbc1d2b Tbc1d30 Tbc1d31
Tbc1d32 Tbc1d4 Tbc1d5 Tbc1d7 Tbc1d8 Tbc1d8b Tbc1d9 Tbc1d9b Tbca Tbcb Tbcc Tbccd1 Tbcd Tbce Tbcel Tbck Tbk1 Tbkbp1 Tbl1xr1 Tbl2 Tbl3 Tbp Tbpl1 Tbrg1 Tbrg4
Tbx15 Tbx19 Tbx21 Tbx6 Tbxas1 Tc2n Tcaf2 Tcaf3 Tcaim Tcam1 Tcea1 Tcea2 Tcea3 Tceal3 Tceal8 Tceal9 Tceanc Tceanc2 Tcerg1 Tcerg1l Tcf12 Tcf24 Tcf25 Tcf3 Tcf4
Tcf7 Tcf7l2 Tchh Tchhl1 Tchp Tcirg1 Tcn2 Tcof1 Tcp1 Tcp11l1 Tcp11l2 Tcta Tcte2 Tctn1 Tctn3 Tdg Tdh Tdo2 Tdp1 Tdp2 Tdpoz2 Tdrd1 Tdrd3 Tdrd5 Tdrd6
Tdrd7 Tdrd9 Tdrkh Tdrp Tead2 Tec Tecpr1 Tecpr2 Tecr Tedc1 Tedc2 Teddm1a Teddm1b Tef Tefm Tekt5 Telo2 Ten1 Tenm2 Tenm3 Tenm4 Tent2 Tent4a Tent4b Tent5a
Tent5b Tent5d Tep1 Tepsin Terf1 Terf2 Terf2ip Tert Tes Tescl Tesk1 Tesk2 Tesmin Tespa1 Tet1 Tet2 Tet3 Tex10 Tex101 Tex12 Tex14 Tex15 Tex16 Tex19.1 Tex19.2
Tex2 Tex21 Tex26 Tex261 Tex264 Tex29 Tex30 Tex44 Tex48 Tex50 Tex52 Tex55 Tex9 Tfam Tfap2d Tfap4 Tfb1m Tfb2m Tfcp2 Tfdp1 Tfdp2 Tfe3 Tfeb Tfec Tff1
Tff3 Tfg Tfip11 Tfpi Tfpi2 Tfpt Tfr2 Tfrc Tg Tgds Tgfa Tgfb1 Tgfb1i1 Tgfb3 Tgfbr1 Tgfbr2 Tgfbr3l Tgfbrap1 Tgif1 Tgif2 Tgm1 Tgm2 Tgoln1 Tgs1 Tgtp1
Tgtp2 Tha1 Thada Thap1 Thap11 Thap12 Thap2 Thap3 Thap4 Thap7 Thbd Thbs1 Thbs2 Thbs3 Them4 Them6 Them7 Themis Themis2 Thg1l Thnsl1 Thnsl2 Thoc1 Thoc2 Thoc2l
Thoc3 Thoc6 Thoc7 Thop1 Thra Thrap3 Thrb Thrsp Thsd1 Thsd7a Thsd7b Thtpa Thumpd1 Thumpd2 Thumpd3 Thyn1 Tia1 Tial1 Tiam1 Tiam2 Ticam1 Ticam2 Ticrr Tifa Tigar
Tigd2 Tigd4 Tigd5 Tigit Timcc Timd2 Timeless Timm10 Timm10b Timm13 Timm17a Timm17b Timm21 Timm22 Timm23 Timm29 Timm44 Timm50 Timm8a1 Timm8b Timm9 Timmdc1 Timp1 Timp2 Timp3
Timp4 Tinag Tinf2 Tiparp Tipin Tiprl Tirap Tjap1 Tjp1 Tjp2 Tjp3 Tk1 Tk2 Tkfc Tkt Tktl1 Tlcd1 Tlcd2 Tlcd3a Tlcd3b Tlcd4 Tle1 Tle3 Tle4 Tle6
Tlk1 Tlk2 Tll2 Tln1 Tlnrd1 Tlr1 Tlr11 Tlr13 Tlr2 Tlr4 Tlr5 Tlr6 Tlr7 Tlr8 Tlr9 Tlx3 Tm2d1 Tm2d2 Tm2d3 Tm4sf19 Tm4sf20 Tm4sf5 Tm6sf1 Tm7sf2 Tm7sf3
Tm9sf1 Tm9sf2 Tm9sf3 Tm9sf4 Tma16 Tma7 Tmbim1 Tmbim4 Tmbim6 Tmbim7 Tmc1 Tmc2 Tmc3 Tmc4 Tmc6 Tmc8 Tmcc1 Tmcc2 Tmcc3 Tmco1 Tmco4 Tmco6 Tmed1 Tmed10 Tmed2
Tmed3 Tmed4 Tmed5 Tmed7 Tmed8 Tmed9 Tmeff2 Tmem100 Tmem101 Tmem106a Tmem106b Tmem106c Tmem107 Tmem108 Tmem109 Tmem11 Tmem115 Tmem116 Tmem120a Tmem120b Tmem123 Tmem126a Tmem126b Tmem127 Tmem128
Tmem129 Tmem131 Tmem131l Tmem132a Tmem132c Tmem132d Tmem132e Tmem135 Tmem138 Tmem140 Tmem143 Tmem144 Tmem147 Tmem14a Tmem14c Tmem150b Tmem150c Tmem154 Tmem156 Tmem160 Tmem161a Tmem161b Tmem163 Tmem164 Tmem165
Tmem167 Tmem167b Tmem168 Tmem169 Tmem170 Tmem170b Tmem175 Tmem176a Tmem176b Tmem177 Tmem178b Tmem179b Tmem18 Tmem183a Tmem184b Tmem184c Tmem185a Tmem185b Tmem186 Tmem19 Tmem191 Tmem192 Tmem198 Tmem198b Tmem201
Tmem203 Tmem204 Tmem205 Tmem208 Tmem209 Tmem214 Tmem215 Tmem216 Tmem217 Tmem218 Tmem219 Tmem220 Tmem221 Tmem222 Tmem223 Tmem229b Tmem230 Tmem231 Tmem232 Tmem234 Tmem237 Tmem240 Tmem242 Tmem243 Tmem245
Tmem248 Tmem25 Tmem253 Tmem255b Tmem256 Tmem258 Tmem259 Tmem26 Tmem260 Tmem263 Tmem266 Tmem267 Tmem268 Tmem269 Tmem270 Tmem273 Tmem33 Tmem35b Tmem37 Tmem38a Tmem38b Tmem39a Tmem39b Tmem40 Tmem41b
Tmem42 Tmem43 Tmem44 Tmem45a Tmem50a Tmem50b Tmem51 Tmem53 Tmem59 Tmem60 Tmem62 Tmem63a Tmem63b Tmem64 Tmem65 Tmem67 Tmem68 Tmem69 Tmem70 Tmem71 Tmem72 Tmem79 Tmem80 Tmem82 Tmem86a
Tmem87a Tmem87b Tmem8b Tmem9 Tmem91 Tmem94 Tmem97 Tmem9b Tmf1 Tmie Tmigd3 Tmod1 Tmod2 Tmod3 Tmod4 Tmpo Tmppe Tmprss11c Tmprss11e Tmprss3 Tmprss5 Tmprss7 Tmsb10 Tmsb4x Tmt1a
Tmtc1 Tmtc2 Tmtc3 Tmtc4 Tmub1 Tmub2 Tmx1 Tmx2 Tmx3 Tmx4 Tnf Tnfaip1 Tnfaip2 Tnfaip3 Tnfaip6 Tnfaip8 Tnfaip8l1 Tnfaip8l2 Tnfaip8l3 Tnfrsf10b Tnfrsf12a Tnfrsf13b Tnfrsf13c Tnfrsf14 Tnfrsf18
Tnfrsf1a Tnfrsf1b Tnfrsf21 Tnfrsf22 Tnfrsf23 Tnfrsf25 Tnfrsf26 Tnfrsf4 Tnfrsf8 Tnfrsf9 Tnfsf10 Tnfsf11 Tnfsf12 Tnfsf13 Tnfsf13b Tnfsf14 Tnfsf18 Tnfsf4 Tnfsf8 Tnfsf9 Tnfsfm13 Tnik Tnip1 Tnip2 Tnip3
Tnk2 Tnks Tnks2 Tnn Tnnc1 Tnni1 Tnni2 Tnni3 Tnnt1 Tnnt3 Tnp2 Tnpo1 Tnpo2 Tnpo3 Tnr Tnrc18 Tnrc6a Tnrc6b Tnrc6c Tns1 Tns3 Tns4 Tob1 Tob2 Toe1
Togaram1 Togaram2 Tollip Tom1 Tom1l1 Tom1l2 Tomm20 Tomm20l Tomm22 Tomm34 Tomm40 Tomm40l Tomm5 Tomm6 Tomm7 Tomm70a Tomt Top1 Top1mt Top2a Top2b Top3a Top3b Top6bl Topbp1
Topors Tor1a Tor1aip1 Tor1aip2 Tor1b Tor2a Tor3a Tor4a Tox Tox2 Tox4 Tpbg Tpbpb Tpcn1 Tpcn2 Tpd52 Tpd52l2 Tpgs1 Tpgs2 Tph1 Tph2 Tpi1 Tpk1 Tpm1 Tpm3
Tpmt Tpp1 Tpp2 Tppp3 Tpr Tpra1 Tprg1l Tprkb Tprn Tpsab1 Tpst2 Tpt1 Tpx2 Tra2a Tra2b Trabd Tradd Traf1 Traf2 Traf3 Traf3ip2 Traf3ip3 Traf4 Traf5 Traf6
Traf7 Trafd1 Traip Traj12 Traj33 Traj34 Traj49 Trak2 Tram1 Tram2 Trank1 Trap1 Trappc1 Trappc10 Trappc11 Trappc12 Trappc13 Trappc14 Trappc2 Trappc2b Trappc2l Trappc3 Trappc3l Trappc4 Trappc5
Trappc6a Trappc6b Trappc8 Trappc9 Trat1 Trav12-3 Trav14-3 Trav16 Trav19 Trav21-dv12 Trav3-4 Trav4-3 Trav4-4-dv10 Trav6n-6 Trav7n-4 Trbj1-5 Trbj1-6 Trbj1-7 Trbj2-1 Trbj2-2 Trbj2-5 Trbj2-7 Trbv1 Trbv12-1 Trbv12-2
Trbv13-2 Trbv15 Trbv17 Trbv19 Trbv2 Trbv23 Trbv26 Trbv31 Trbv5 Trdmt1 Trdv1 Trdv5 Treh Trem1 Trem2 Trem3 Treml1 Treml4 Treml6 Trex1 Trf Trgj4 Trgv2 Trgv4 Trgv6
Trgv7 Trhr2 Triap1 Trib1 Trib2 Trib3 Trim10 Trim11 Trim12a Trim12c Trim13 Trim14 Trim15 Trim16 Trim17 Trim2 Trim21 Trim23 Trim24 Trim25 Trim26 Trim27 Trim28 Trim3 Trim30a
Trim30b Trim30d Trim32 Trim34a Trim34b Trim35 Trim36 Trim38 Trim39 Trim41 Trim43a Trim44 Trim45 Trim46 Trim47 Trim5 Trim56 Trim59 Trim6 Trim67 Trim68 Trim69 Trim7 Trim75 Trim8
Trim80 Trio Triobp Trip10 Trip11 Trip12 Trip13 Trip4 Triqk Trir Trit1 Trmo Trmt1 Trmt10a Trmt10b Trmt10c Trmt11 Trmt112 Trmt13 Trmt1l Trmt2a Trmt44 Trmt5 Trmt6 Trmt61a
Trmu Trnau1ap Trnp1 Trnt1 Troap Trp53 Trp53bp1 Trp53bp2 Trp53i11 Trp53i13 Trp53inp1 Trp53inp2 Trp53rka Trp53rkb Trp53tg5 Trp73 Trpc4ap Trpm1 Trpm2 Trpm3 Trpm4 Trpm5 Trpm7 Trpm8 Trps1
Trpv1 Trpv2 Trrap Trub1 Trub2 Try5 Tsacc Tsc1 Tsc2 Tsc22d1 Tsc22d2 Tsc22d3 Tsc22d4 Tsen15 Tsen2 Tsen34 Tsen54 Tsfm Tsg101 Tsga10 Tsga13 Tshr Tshz1 Tshz2 Tsku
Tslp Tsn Tsnax Tsnaxip1 Tspan10 Tspan12 Tspan13 Tspan14 Tspan2 Tspan3 Tspan31 Tspan32 Tspan33 Tspan4 Tspan5 Tspan6 Tspan7 Tspan8 Tspan9 Tspo Tspoap1 Tspyl1 Tspyl2 Tspyl3 Tspyl4
Tspyl5 Tsr1 Tsr2 Tsr3 Tssc4 Tssk2 Tssk6 Tst Tstd2 Tstd3 Ttbk2 Ttc1 Ttc13 Ttc14 Ttc16 Ttc17 Ttc19 Ttc21a Ttc21b Ttc22 Ttc23 Ttc23l Ttc24 Ttc27 Ttc28
Ttc29 Ttc3 Ttc32 Ttc33 Ttc38 Ttc39a Ttc39b Ttc39c Ttc39d Ttc4 Ttc41 Ttc5 Ttc6 Ttc7 Ttc8 Ttc9b Ttc9c Ttf1 Ttf2 Tti1 Tti2 Ttk Ttll1 Ttll11 Ttll12
Ttll13 Ttll4 Ttll5 Ttll7 Ttll9 Ttn Ttpal Ttyh2 Ttyh3 Tuba1a Tuba1b Tuba1c Tuba4a Tuba8 Tubb2a Tubb4a Tubb4b Tubb5 Tubd1 Tube1 Tubg1 Tubg2 Tubgcp2 Tubgcp3 Tubgcp4
Tubgcp5 Tubgcp6 Tufm Tuft1 Tulp1 Tulp2 Tulp3 Tulp4 Tusc1 Tusc2 Tusc3 Tut1 Tut4 Tut7 Tvp23b Twf1 Twf2 Twnk Twsg1 Txk Txlna Txlnb Txlng Txn1 Txn2
Txndc11 Txndc12 Txndc15 Txndc16 Txndc17 Txndc5 Txndc9 Txnip Txnl1 Txnl4a Txnl4b Txnrd1 Txnrd3 Tymp Tyms Tyro3 Tyrobp Tysnd1 Tyw1 Tyw2 Tyw3 Tyw5 Tzmp1 U2af1 U2af1l4
U2af2 U2surp U90926 Uap1 Uap1l1 Uba1 Uba2 Uba3 Uba5 Uba52 Uba6 Uba7 Ubac1 Ubac2 Ubald1 Ubald2 Ubap1 Ubap1l Ubap2 Ubap2l Ubash3a Ubash3b Ubb Ubc Ube2a
Ube2b Ube2c Ube2d1 Ube2d2a Ube2d2b Ube2d3 Ube2e1 Ube2e2 Ube2e3 Ube2f Ube2g1 Ube2g2 Ube2h Ube2i Ube2j2 Ube2k Ube2l3 Ube2l6 Ube2m Ube2n Ube2o Ube2q1 Ube2q2 Ube2r2 Ube2s
Ube2t Ube2u Ube2v1 Ube2v2 Ube2w Ube2z Ube3a Ube3b Ube3c Ube3d Ube4a Ube4b Ubfd1 Ubiad1 Ubl3 Ubl4a Ubl5 Ubl7 Ublcp1 Ubn1 Ubn2 Ubox5 Ubp1 Ubqln1 Ubqln4
Ubqlnl Ubr1 Ubr2 Ubr3 Ubr4 Ubr5 Ubr7 Ubtd1 Ubxn1 Ubxn11 Ubxn2a Ubxn2b Ubxn4 Ubxn6 Ubxn7 Ubxn8 Uchl1 Uchl3 Uchl5 Uck1 Uck2 Uckl1 Ucn2 Ucp1 Ucp2
Uevld Ufc1 Ufl1 Ufm1 Ufsp1 Ufsp2 Ugcg Ugdh Uggt1 Uggt2 Ugp2 Ugt1a1 Ugt1a10 Ugt1a5 Ugt1a6a Ugt1a6b Ugt2b35 Ugt2b37 Ugt2b5 Ugt3a1 Ugt3a2 Ugt8a Uhmk1 Uhrf1 Uhrf2
Uimc1 Ulbp1 Ulk1 Ulk2 Ulk3 Ulk4 Umad1 Umps Unc119 Unc119b Unc13a Unc13b Unc13d Unc45a Unc45b Unc50 Unc5b Unc5cl Unc79 Unc93b1 Ung Unk Unkl Uox Upb1
Upf1 Upf2 Upf3a Upf3b Upk3bl Upp1 Uqcc1 Uqcc2 Uqcc3 Uqcc4 Uqcc5 Uqcc6 Uqcr10 Uqcr11 Uqcrb Uqcrc1 Uqcrc2 Uqcrfs1 Uqcrh Uqcrq Urb1 Urb2 Urgcp Uri1 Urm1
Urod Uros Usb1 Use1 Usf1 Usf2 Usf3 Ush1g Ushbp1 Uso1 Usp1 Usp10 Usp11 Usp12 Usp13 Usp14 Usp15 Usp16 Usp17le Usp18 Usp19 Usp2 Usp20 Usp21 Usp22
Usp24 Usp25 Usp27x Usp28 Usp3 Usp30 Usp31 Usp32 Usp33 Usp34 Usp35 Usp36 Usp37 Usp38 Usp39 Usp4 Usp40 Usp42 Usp43 Usp44 Usp45 Usp46 Usp47 Usp48 Usp49
Usp5 Usp53 Usp54 Usp6nl Usp8 Usp9x Uspl1 Ust Utp11 Utp14a Utp15 Utp18 Utp20 Utp23 Utp25 Utp3 Utp4 Utp6 Uts2b Uty Uvrag Uvssa Uxs1 Uxt Vac14
Vamp1 Vamp2 Vamp3 Vamp4 Vamp8 Vangl2 Vapa Vapb Vars1 Vars2 Vash1 Vash2 Vasp Vat1 Vav1 Vav2 Vav3 Vax2 Vbp1 Vcam1 Vcan Vcf1 Vcf2 Vcl Vcp
Vcpip1 Vcpkmt Vdac1 Vdac2 Vdac3 Vdr Vegfa Vegfb Vegfd Veph1 Vezf1 Vezt Vgf Vgll4 Vhl Vim Vipas39 Vipr1 Vipr2 Virma Vkorc1 Vkorc1l1 Vldlr Vma12 Vma21
Vma22 Vmac Vmn1r1 Vmn1r12 Vmn1r13 Vmn1r171 Vmn1r179 Vmn1r180 Vmn1r181 Vmn1r191 Vmn1r192 Vmn1r195 Vmn1r21 Vmn1r211 Vmn1r213 Vmn1r214 Vmn1r215 Vmn1r217 Vmn1r226 Vmn1r228 Vmn1r23 Vmn1r231 Vmn1r237 Vmn1r26 Vmn1r32
Vmn1r34 Vmn1r38 Vmn1r4 Vmn1r40 Vmn1r6 Vmn1r65 Vmn1r66 Vmn1r68 Vmn1r69 Vmn1r70 Vmn1r73 Vmn1r74 Vmn1r75 Vmn1r80 Vmn1r84 Vmn1r90 Vmn2r103 Vmn2r108 Vmn2r110 Vmn2r117 Vmn2r12 Vmn2r124 Vmn2r14 Vmn2r15 Vmn2r19
Vmn2r2 Vmn2r23 Vmn2r25 Vmn2r4 Vmn2r50 Vmn2r52 Vmn2r56 Vmn2r57 Vmn2r59 Vmn2r60 Vmn2r61 Vmn2r70 Vmn2r71 Vmn2r72 Vmn2r73 Vmn2r76 Vmn2r78 Vmn2r8 Vmn2r80 Vmn2r82 Vmn2r88 Vmn2r92 Vmp1 Vnn3 Vopp1
Vpreb1a Vps11 Vps13a Vps13b Vps13c Vps13d Vps16 Vps18 Vps25 Vps26a Vps26b Vps26c Vps28 Vps29 Vps33a Vps33b Vps35 Vps35l Vps36 Vps37a Vps37b Vps37c Vps37d Vps39 Vps41
Vps45 Vps4a Vps4b Vps50 Vps51 Vps52 Vps53 Vps54 Vps72 Vps8 Vps9d1 Vrk1 Vrk2 Vrk3 Vrtn Vsig10 Vsig4 Vsig8 Vsir Vstm2b Vta1 Vti1a Vti1b Vtn Vwa1
Vwa3b Vwa5a Vwa5b2 Vwa8 Vwf Wac Wapl Wars1 Wars2 Was Wasf1 Wasf2 Washc1 Washc2 Washc3 Washc4 Washc5 Wasl Wbp1 Wbp11 Wbp1l Wbp2 Wbp2nl Wbp4 Wdcp
Wdfy1 Wdfy2 Wdfy3 Wdfy4 Wdhd1 Wdpcp Wdr1 Wdr11 Wdr12 Wdr13 Wdr17 Wdr18 Wdr19 Wdr24 Wdr25 Wdr26 Wdr27 Wdr3 Wdr31 Wdr33 Wdr35 Wdr36 Wdr37 Wdr38 Wdr4
Wdr41 Wdr43 Wdr44 Wdr45 Wdr45b Wdr46 Wdr47 Wdr48 Wdr5 Wdr53 Wdr54 Wdr55 Wdr59 Wdr5b Wdr6 Wdr62 Wdr7 Wdr70 Wdr73 Wdr74 Wdr75 Wdr76 Wdr77 Wdr81 Wdr82
Wdr83 Wdr83os Wdr86 Wdr89 Wdr90 Wdr91 Wdr93 Wdsub1 Wdtc1 Wee1 Wee2 Wfdc10 Wfdc11 Wfdc17 Wfdc18 Wfdc21 Wfdc3 Wfs1 Whamm Whr1 Whrn Wif1 Wipf1 Wipf2 Wipi1
Wipi2 Wiz Wls Wnk1 Wnk2 Wnk3 Wnk4 Wnt1 Wnt10b Wnt5b Wnt6 Wnt8a Wrap53 Wrap73 Wrn Wrnip1 Wsb1 Wsb2 Wtap Wwc1 Wwc2 Wwox Wwp1 Wwp2 Xab2
Xaf1 Xbp1 Xcl1 Xdh Xiap Xkr5 Xkr6 Xkr8 Xndc1 Xntrpc Xpa Xpc Xpnpep1 Xpnpep2 Xpnpep3 Xpo1 Xpo4 Xpo5 Xpo6 Xpo7 Xpot Xpr1 Xrcc1 Xrcc2 Xrcc3
Xrcc4 Xrcc5 Xrcc6 Xrn1 Xrn2 Xrra1 Xtbd1 Xxylt1 Xylb Xylt1 Xylt2 Yae1d1 Yaf2 Yap1 Yars1 Yars2 Ybey Ybx1 Ybx3 Ydjc Yeats4 Yes1 Yif1a Yif1b Yipf1
Yipf2 Yipf3 Yipf4 Yipf5 Yipf6 Yjefn3 Yju2 Yju2b Ykt6 Ylpm1 Yme1l1 Yod1 Ypel3 Ypel4 Ypel5 Yrdc Ythdc1 Ythdc2 Ythdf1 Ythdf2 Ythdf3 Ywhab Ywhae Ywhag Ywhah
Ywhaq Ywhaz Yy1 Yy2 Zan Zap70 Zar1 Zbed3 Zbed4 Zbed6 Zbp1 Zbtb1 Zbtb10 Zbtb11 Zbtb14 Zbtb17 Zbtb18 Zbtb2 Zbtb20 Zbtb21 Zbtb22 Zbtb24 Zbtb25 Zbtb26 Zbtb3
Zbtb32 Zbtb33 Zbtb34 Zbtb35 Zbtb37 Zbtb38 Zbtb40 Zbtb41 Zbtb43 Zbtb44 Zbtb45 Zbtb48 Zbtb49 Zbtb5 Zbtb6 Zbtb7a Zbtb7b Zbtb7c Zbtb8b Zbtb8os Zbtb9 Zc2hc1a Zc2hc1b Zc3h10 Zc3h11a
Zc3h11d Zc3h12a Zc3h12c Zc3h12d Zc3h13 Zc3h14 Zc3h15 Zc3h18 Zc3h3 Zc3h4 Zc3h6 Zc3h7a Zc3h8 Zc3hav1 Zc3hav1l Zc3hc1 Zc4h2 Zcchc10 Zcchc14 Zcchc17 Zcchc18 Zcchc2 Zcchc4 Zcchc7 Zcchc8
Zcchc9 Zcrb1 Zcwpw1 Zdbf2 Zdhhc12 Zdhhc13 Zdhhc14 Zdhhc16 Zdhhc17 Zdhhc18 Zdhhc19 Zdhhc2 Zdhhc20 Zdhhc21 Zdhhc23 Zdhhc24 Zdhhc25 Zdhhc3 Zdhhc4 Zdhhc5 Zdhhc6 Zdhhc7 Zdhhc9 Zeb1 Zeb2
Zer1 Zfand1 Zfand2a Zfand2b Zfand3 Zfand4 Zfand5 Zfand6 Zfas1 Zfat Zfc3h1 Zfhx2 Zfhx3 Zfp1 Zfp1003 Zfp1004 Zfp1006 Zfp1008 Zfp101 Zfp106 Zfp109 Zfp11 Zfp110 Zfp111 Zfp113
Zfp114 Zfp119a Zfp119b Zfp12 Zfp120 Zfp128 Zfp13 Zfp14 Zfp141 Zfp142 Zfp143 Zfp146 Zfp148 Zfp157 Zfp160 Zfp169 Zfp174 Zfp180 Zfp182 Zfp184 Zfp189 Zfp2 Zfp202 Zfp207 Zfp212
Zfp213 Zfp217 Zfp219 Zfp229 Zfp235 Zfp236 Zfp239 Zfp24 Zfp248 Zfp251 Zfp26 Zfp260 Zfp263 Zfp266 Zfp267 Zfp268 Zfp27 Zfp273 Zfp276 Zfp277 Zfp28 Zfp280b Zfp280c Zfp280d Zfp281
Zfp282 Zfp286 Zfp287 Zfp292 Zfp300 Zfp316 Zfp317 Zfp318 Zfp319 Zfp322a Zfp324 Zfp326 Zfp329 Zfp335 Zfp341 Zfp346 Zfp35 Zfp354c Zfp36 Zfp365 Zfp366 Zfp367 Zfp369 Zfp36l1 Zfp36l2
Zfp382 Zfp383 Zfp384 Zfp385b Zfp385c Zfp386 Zfp39 Zfp395 Zfp397 Zfp398 Zfp40 Zfp407 Zfp408 Zfp41 Zfp410 Zfp414 Zfp418 Zfp420 Zfp422 Zfp423 Zfp426 Zfp429 Zfp438 Zfp442 Zfp444
Zfp446 Zfp449 Zfp451 Zfp455 Zfp456 Zfp457 Zfp458 Zfp459 Zfp46 Zfp462 Zfp467 Zfp472 Zfp473 Zfp493 Zfp507 Zfp51 Zfp511 Zfp512 Zfp512b Zfp513 Zfp516 Zfp518a Zfp521 Zfp524 Zfp526
Zfp53 Zfp532 Zfp54 Zfp541 Zfp551 Zfp553 Zfp558 Zfp560 Zfp563 Zfp566 Zfp568 Zfp574 Zfp575 Zfp579 Zfp58 Zfp580 Zfp583 Zfp592 Zfp593 Zfp595 Zfp597 Zfp598 Zfp599 Zfp60 Zfp605
Zfp606 Zfp607b Zfp608 Zfp609 Zfp61 Zfp617 Zfp619 Zfp62 Zfp622 Zfp623 Zfp628 Zfp629 Zfp637 Zfp638 Zfp639 Zfp64 Zfp644 Zfp646 Zfp65 Zfp652 Zfp653 Zfp654 Zfp655 Zfp658 Zfp661
Zfp664 Zfp667 Zfp668 Zfp672 Zfp677 Zfp68 Zfp687 Zfp688 Zfp689 Zfp69 Zfp691 Zfp692 Zfp696 Zfp697 Zfp7 Zfp703 Zfp704 Zfp706 Zfp707 Zfp708 Zfp709 Zfp710 Zfp711 Zfp712 Zfp715
Zfp719 Zfp729a Zfp729b Zfp738 Zfp74 Zfp740 Zfp746 Zfp747 Zfp747l1 Zfp748 Zfp750 Zfp759 Zfp760 Zfp763 Zfp764 Zfp764l1 Zfp768 Zfp770 Zfp771 Zfp773 Zfp777 Zfp781a Zfp784 Zfp786 Zfp787
Zfp788 Zfp790 Zfp791 Zfp799 Zfp800 Zfp804a Zfp804b Zfp808 Zfp809 Zfp81 Zfp810 Zfp819 Zfp82 Zfp820 Zfp821 Zfp825 Zfp827 Zfp830 Zfp839 Zfp84 Zfp846 Zfp85 Zfp850 Zfp865 Zfp866
Zfp867 Zfp868 Zfp869 Zfp87 Zfp871 Zfp872 Zfp873 Zfp874a Zfp874b Zfp879 Zfp882 Zfp90 Zfp91 Zfp93 Zfp932 Zfp933 Zfp935 Zfp938 Zfp94 Zfp940 Zfp941 Zfp942 Zfp943 Zfp945 Zfp946
Zfp948 Zfp949 Zfp950 Zfp951 Zfp952 Zfp953 Zfp954 Zfp956 Zfp958 Zfp959 Zfp961 Zfp963 Zfp971 Zfp974 Zfp975 Zfp976 Zfp981 Zfp982 Zfp983 Zfp984 Zfp992 Zfp994 Zfp995 Zfpl1 Zfpm1
Zfr Zfr2 Zfx Zfyve1 Zfyve16 Zfyve19 Zfyve21 Zfyve26 Zfyve27 Zfyve28 Zfyve9 Zg16 Zglp1 Zgpat Zgrf1 Zhx1 Zhx2 Zhx3 Zic4 Zik1 Zkscan1 Zkscan14 Zkscan16 Zkscan17 Zkscan2
Zkscan3 Zkscan4 Zkscan5 Zkscan6 Zkscan8 Zmat1 Zmat2 Zmat3 Zmat5 Zmiz1 Zmiz2 Zmpste24 Zmym1 Zmym2 Zmym3 Zmym4 Zmym5 Zmym6 Zmynd10 Zmynd11 Zmynd12 Zmynd15 Zmynd19 Zmynd8 Znfx1
Zng1 Znhit1 Znhit2 Znhit3 Znhit6 Znrd2 Znrf1 Znrf2 Znrf3 Znrf4 Zpbp Zpbp2 Zpld1 Zpld2 Zpr1 Zranb1 Zranb2 Zranb3 Zrsr2 Zrsr2-ps1 Zscan12 Zscan2 Zscan20 Zscan21 Zscan22
Zscan25 Zscan26 Zscan29 Zswim1 Zswim2 Zswim3 Zswim4 Zswim5 Zswim6 Zswim7 Zswim8 Zswim9 Zup1 Zw10 Zwilch Zwint Zxdc Zyg11b Zyx Zzef1 Zzz3
